Organism: Danio rerio
Source: ZFIN single-gene phenotypes, by affected structure or process
Aspect: biological process

Genes whose perturbation gives this phenotype (1):
- tbx4 (T-box transcription factor 4): (arrested) tbx4<mq6/mq6> ZDB-PUB-160220-10

Phenotype: embryonic hindlimb morphogenesis
The process, occurring in the embryo, by which the anatomical structures of the hindlimbs are generated and organized. The hindlimbs are the posterior limbs of an animal.
Identifier: GO:0035116
Parent terms: is a embryonic limb morphogenesis; is a hindlimb morphogenesis
